EBV+ B lymphoma cell, Kidney, Lymphoma
Homo sapiens, CellMarker 2.0

Cell Ontology: CL:0001064
Papers: Verotoxin targets lymphoma infiltrates of patients with post-transplant lymphoproliferative disease. Leukemia research 2000 (PMID 10996204)
Tissue: Kidney
Condition: Lymphoma

Marker genes (1):
- CD77: experiment (PMID 10996204)
